PRR34 (Homo sapiens): relations recorded in curated interaction databases

PRR34 interacts with ACTA2 (BioGRID) [PMID 33961781]; BAG3 (IntAct/BioGRID) [PMID 32296183]; BANP (IntAct/BioGRID) [PMID 32296183]; BOLL (IntAct/BioGRID) [PMID 32296183]; CYSRT1 (IntAct/BioGRID) [PMID 32296183]; DAZAP2 (IntAct/BioGRID) [PMID 32296183]; DTX2 (IntAct/BioGRID) [PMID 32296183]; HNRNPA1L2 (BioGRID) [PMID 33961781]; HNRNPF (IntAct/BioGRID) [PMID 32296183]; HNRNPH1 (BioGRID) [PMID 26760575]; IHO1 (IntAct/BioGRID) [PMID 32296183]; KRTAP3-2 (IntAct/BioGRID) [PMID 32296183]; MDFI (IntAct/BioGRID) [PMID 32296183]; PRR20A (BioGRID) [PMID 32296183]; PRR20B (BioGRID) [PMID 32296183]; PRR20C (BioGRID) [PMID 32296183]; PRR20D (IntAct/BioGRID) [PMID 32296183]; PRR20E (BioGRID) [PMID 32296183]; RHOXF2 (IntAct/BioGRID) [PMID 32296183]; ZBTB8A (IntAct/BioGRID) [PMID 32296183].